# BTK

Organism: Homo sapiens
Source: Harmonizome dataset KEA Substrates of Kinases
Set type: kinase
Association: substrate-kinase associations from low-throughput or high-throughput phosphoproteomics data
Measurement: association by data aggregation

Bruton agammaglobulinemia tyrosine kinase. The protein encoded by this gene plays a crucial role in B-cell development. Mutations in this gene cause X-linked agammaglobulinemia type 1, which is an immunodeficiency characterized by the failure to produce mature B lymphocytes, and associated with a failure of Ig heavy chain rearrangement. Alternative splicing results in multiple transcript variants encoding different isoforms. [provided by RefSeq, Dec 2013] (NCBI Entrez Gene Database, 695)

Genes (25):
- ARHGAP17 (Rho GTPase activating protein 17)
- BCAR1 (BCAR1 scaffold protein, Cas family member)
- BMX (BMX non-receptor tyrosine kinase)
- BTK (Bruton tyrosine kinase)
- CD19 (CD19 molecule)
- DAPP1 (dual adaptor of phosphotyrosine and 3-phosphoinositides 1)
- DOK2 (docking protein 2)
- EFS (embryonal Fyn-associated substrate)
- EMB (embigin)
- GTF2I (general transcription factor IIi)
- IKZF1 (IKAROS family zinc finger 1)
- ITK (IL2 inducible T cell kinase)
- LYN (LYN proto-oncogene, Src family tyrosine kinase)
- PLCG2 (phospholipase C gamma 2)
- PRKCA (protein kinase C alpha)
- PRKCE (protein kinase C epsilon)
- PRKCQ (protein kinase C theta)
- PRKCZ (protein kinase C zeta)
- PXN (paxillin)
- STAT5A (signal transducer and activator of transcription 5A)
- SYK (spleen associated tyrosine kinase)
- TEC (tec protein tyrosine kinase)
- TIRAP (TIR domain containing adaptor protein)
- TP53 (tumor protein p53)
- WAS (WASP actin nucleation promoting factor)

Link: http://www.ncbi.nlm.nih.gov/gene/695
